Phenotype: abnormal forelimb zeugopod morphology
Species: Mus musculus
Database: Mouse Genome Informatics, Mammalian Phenotype annotations of single-gene genotypes
Description: any structural anomaly of the distal elements of the forelimb including the radius and ulna
Identifier: MP:0003855
Parent terms: is a abnormal forelimb morphology
Child terms with annotated genes: abnormal radius morphology (85); abnormal ulna morphology (87)

Genes whose perturbation gives this phenotype (10):
- Xylt1 (xylosyltransferase 1): Xylt1<npo>/Xylt1<npo> PMID:24161523
- Prrx1 (paired related homeobox 1): Prrx1<tm1Tex>/Prrx1<tm1Tex> PMID:9729491
- Ror2 (receptor tyrosine kinase-like orphan receptor 2): Ror2<tm1Ymi>/Ror2<tm1Ymi> PMID:14745966
- Mirc1: Mirc1<tm1.2Tyj>/Mirc1<tm1.2Tyj> PMID:21892160
- Rspo2 (R-spondin 2): Rspo2<tm1Hoka>/Rspo2<tm1Hoka> PMID:18067586
- Shh (sonic hedgehog signaling molecule): Shh<tm1Chg>/Shh<tm1Chg> PMID:23644062
- Hoxa11 (homeobox A11): Hoxa11<tm2.1(Hoxa13)Ssp>/Hoxa11<tm2.1(Hoxa13)Ssp> PMID:11688568; Hoxa11<tm1Ssp>/Hoxa11<tm2.1(Hoxa13)Ssp> PMID:11688568
- Aktip (AKT interacting protein): Fts/Fts PMID:12413903
- Col1a1 (collagen, type I, alpha 1): Col1a1<tm1(hs1473-PITX1)Smun>/Col1a1<+> PMID:23022097
- Rab23 (RAB23, member RAS oncogene family): Rab23<opb>/Rab23<opb> PMID:9250866

Further genes annotated to more specific terms (98):
- Tgfb2 (transforming growth factor, beta 2)
- Rpl10a (ribosomal protein L10A)
- Rdh10 (retinol dehydrogenase 10 (all-trans))
- tch (tich)
- Esr1 (estrogen receptor 1 (alpha))
- Slc10a7 (solute carrier family 10 (sodium/bile acid cotransporter family), member 7)
- Npr2 (natriuretic peptide receptor 2)
- Fmn1 (formin 1)
- Thra (thyroid hormone receptor alpha)
- Ifitm5 (interferon induced transmembrane protein 5)
- Vkorc1 (vitamin K epoxide reductase complex, subunit 1)
- Fbn2 (fibrillin 2)
- Tfap2a (transcription factor AP-2, alpha)
- Egr2 (early growth response 2)
- Socs2 (suppressor of cytokine signaling 2)
- Slc29a4 (solute carrier family 29 (nucleoside transporters), member 4)
- Ift172 (intraflagellar transport 172)
- Ihh (Indian hedgehog)
- Nipbl (NIPBL cohesin loading factor)
- Tent5a (terminal nucleotidyltransferase 5A)
- Hoxd11 (homeobox D11)
- Il6st (interleukin 6 signal transducer)
- Gli3 (GLI-Kruppel family member GLI3)
- Hotair (HOX transcript antisense RNA (non-protein coding))
- Lgi4 (leucine-rich repeat LGI family, member 4)
- Pkd1 (polycystin 1, transient receptor potential channel interacting)
- Foxc1 (forkhead box C1)
- Wnt7a (WNT family member 7A)
- Inpp4b (inositol polyphosphate-4-phosphatase, type II)
- Fgfr3 (fibroblast growth factor receptor 3)
- Evc (EvC ciliary complex subunit 1)
- Nabp2 (nucleic acid binding protein 2)
- Morc2a (microrchidia 2A)
- Duoxa2 (dual oxidase maturation factor 2)
- Ift80 (intraflagellar transport 80)
- Rpl38 (ribosomal protein L38)
- Lrrk1 (leucine-rich repeat kinase 1)
- Evc2 (EvC ciliary complex subunit 2)
- Reck (reversion-inducing-cysteine-rich protein with kazal motifs)
- Sp8 (trans-acting transcription factor 8)
- Pbxip1 (pre B cell leukemia transcription factor interacting protein 1)
- Dbf (doublefoot)
- Zeb1 (zinc finger E-box binding homeobox 1)
- Chkb (choline kinase beta)
- Fgf9 (fibroblast growth factor 9)
- Fgf18 (fibroblast growth factor 18)
- Gdf5 (growth differentiation factor 5)
- Ofd1 (OFD1, centriole and centriolar satellite protein)
- Pds5b (PDS5 cohesin associated factor B)
- Sfn (stratifin)
- Esr2 (estrogen receptor 2 (beta))
- Cyp27b1 (cytochrome P450, family 27, subfamily b, polypeptide 1)
- Hoxd12 (homeobox D12)
- Lmx1b (LIM homeobox transcription factor 1 beta)
- Ltbp1 (latent transforming growth factor beta binding protein 1)
- Sox9 (SRY (sex determining region Y)-box 9)
- Islr (immunoglobulin superfamily containing leucine-rich repeat)
- Postn (periostin, osteoblast specific factor)
- Hoxd13 (homeobox D13)
- Cbs (cystathionine beta-synthase)
- Wnt5a (WNT family member 5A)
- Cdk20 (cyclin dependent kinase 20)
- Amer1 (APC membrane recruitment 1)
- Phospho1 (phosphatase, orphan 1)
- Col9a2 (collagen, type IX, alpha 2)
- Sfrp2 (secreted frizzled-related protein 2)
- Prkg2 (protein kinase, cGMP-dependent, type II)
- Pkdcc (protein kinase domain containing, cytoplasmic)
- Bmp5 (bone morphogenetic protein 5)
- Tnni2 (troponin I, skeletal, fast 2)
- Ccn2 (cellular communication network factor 2)
- Evx2 (even-skipped homeobox 2)
- Sc5d (sterol-C5-desaturase)
- Cyp51 (cytochrome P450, family 51)
- Tbx3 (T-box 3)
- Lnpk (lunapark, ER junction formation factor)
- Fbn1 (fibrillin 1)
- Cilk1 (ciliogenesis associated kinase 1)
- Smpd3 (sphingomyelin phosphodiesterase 3, neutral)
- Sik3 (SIK family kinase 3)
- fl
- Pappa2 (pappalysin 2)
- Pthlh (parathyroid hormone-like peptide)
- Grem1 (gremlin 1, DAN family BMP antagonist)
- Runx2 (runt related transcription factor 2)
- Cpap (centrosome assembly and centriole elongation protein)
- Phex (phosphate regulating endopeptidase homolog, X-linked)
- lgl (legless)
- Col2a1 (collagen, type II, alpha 1)
- Fgf10 (fibroblast growth factor 10)
- Bpnt2 (3'(2'), 5'-bisphosphate nucleotidase 2)
- Gli2 (GLI-Kruppel family member GLI2)
- Ano6 (anoctamin 6)
- Tram2 (translocating chain-associating membrane protein 2)
- Tbx15 (T-box 15)
- Flnb (filamin, beta)
- Ryk (receptor-like tyrosine kinase)
- Trp63 (transformation related protein 63)
